Organism: Mus musculus
Source: Gene Ontology annotations
Aspect: biological process
Evidence codes: IEA electronic annotation; IMP mutant phenotype; ISO sequence orthology; ISS sequence or structural similarity

Genes annotated directly (5):
- Actc1 (actin, alpha, cardiac muscle 1): acts upstream of or within, IMP PMID:22750946
- Myh9 (myosin, heavy polypeptide 9, non-muscle): acts upstream of or within, IMP PMID:22750946
- Limch1 (LIM and calponin homology domains 1): involved in, ISO
- Vil1 (villin 1): involved in, IEA; ISO
- Shtn1 (shootin 1): involved in, ISS; ISO

GO term: cytoplasmic actin-based contraction involved in cell motility
The actin filament-based movement by which cytoplasmic actin filaments slide past one another resulting in a contraction that propels the cell from one place to another.
Identifier: GO:0060327
Parent terms: is a actin-mediated cell contraction; part of cell motility
